Factor: ZNF816 (zinc finger protein 816)
Species: Homo sapiens
Database: GTRD 20.06
Method: at least one ChIP-seq meta-cluster of the factor in the promoter, -1000 to +100 bp from the transcription start site

Bound genes (618):
ENSG00000237417 AL139807.1 PKIG TMEM132A ENSG00000274430 ZNF569 LINC01623 VTRNA1-2 KLHL22 CUEDC2 MED14 CHEK2 SUOX DPF1 RPL37 RAB30-DT STMN3 ENSG00000229927 RTEL1 BANF1 CCDC78 BET1L RNVU1-34 MIR1273C HLA-A
PEX39 HEXA-AS1 CFAP96 PIGV TUBGCP2 ENSG00000259467 RHOF FASTKD5 TMEM79 ENSG00000250600 PDE6D PCDH12 C1orf210 ENSG00000260469 NUDT21 ENSG00000261348 CREM TPST2 CSTPP1 POLR2J3-UPK3BL2 ENSG00000196826 TMEM242 DGAT1 ZNF391 CFAP298
CTSH SLC35G2 ZNF829 GTPBP3 ITGB3BP LOC101929609 RGS5 FAN1 VWA3B MIR4638 ENSG00000279140 SRRT SLX9 MAK STIM2-AS1 SYNJ2BP SMG7-AS1 PSMD12 HSPB6 EOLA2-DT COPS7B CAMK2N1 ENSG00000236021 IFT38 ENSG00000271040
INTS12 DZANK1 GPR180 TBX18 BDKRB2 CCDC77 STAT3 PDE8A IFT56 GNE MBL1P RNA5SP362 NIFK-AS1 TTPAL SAMD4B FAAP24 FLT4 ADRM1 NPLOC4 LINC01547 SDCBP2 DPP9 MIR1302-3 HSCB RTN4
DHRS4-AS1 TAPT1 EFCAB5 MXI1 HIKESHI HS3ST3B1 CBX7 TLCD3B TIPRL ENSG00000176933 BTG1 PDK1 ANKRD40 HAGHL SRSF11 TBC1D19 STAG2 B4GAT1 BRINP2 AL136985.2 HIRA MRPL53 RBBP5 ZNF791 ZNF490
LOC127814295 WDR70 WDR24 TLE2 BPNT1 LINC01409 NDUFB7 METTL26 MCRIP2 HEXA ENSG00000198106 HECTD1 ZNF790 SLC22A7 LINC01635 ENSG00000237352 SYNJ2BP-COX16 NUP50 REEP1 ROPN1L AL158835.2 DAD1 AL138995.1 MBD2 HAPLN1
STRIP1 PAFAH2 TAF2 MED24 TMEM200A FLVCR2-AS1 TRPM6 GLB1L TRIP4 ENPP3 RPS7 ZNF529 TARS2 CCNI ANXA2R ALDOA MIR638 ANKRD13A IFT140 STIM2 NXF1 TEFM ZNF282 DRG2 MT-ND6
CYP39A1 SLC35B2 DAPK2 GRHPR EIF4E IFNAR1 RC3H2 ATP13A4 VTRNA1-3 KMT2B ZNF286B SERAC1 PCLAF OPA1 AQP4 MIR5087 DHRS12 CCNC MIR6762 ZNF233 TIMM29 MT-TT LYPD1 MAPK12 STX16-NPEPL1
ENSG00000216523 UTP11 MAPK8IP3 ENSG00000120709 B4GAT1-DT BRCA1 AL353708.3 IPO4 ENSG00000232412 MTND5P11 PTCD1 HYAL2 CFAP74 APAF1 TRABD-AS1 YBEY ALPK2 CPSF4 RCAN1 TRIM38 AARS2 FGFR1 RAB30 EGLN2 RNVU1-15
SIPA1L3 CCDC159 LTBP4 ZNF383 VARS2 SLC24A1 ENSG00000280717 TMEM168 AC092431.1 ENSG00000280265 COPS2 RPL6 LINC02965 INTS14 KSR2 ADRA1A ZDHHC18 ENSG00000263963 CABP5 C17orf75 OTULIN XRCC1 SHLD2P1 PCDHGC3 LINC01139
NUF2 AC008572.1 AC010761.2 ITGB7 FAM149DP TM4SF19-AS1 DHDDS COP1 ADPRS CBX4 POP4 NALT1 STX16 VPS33B-DT LOC100507250 SETD1B RFX1 WDR11-DT ENSG00000254812 TACO1 ALG5 GLI1 SMG7 MARK2 TRAF4
ZNF286A ENSG00000265428 ENSG00000225981 GIN1 EVI5L FLRT3 NR3C1 AC022146.2 TRAF5 CILK1 DSTYK RECQL5 MCF2L SEMA4D AC011445.2 SHOX2 LOC105378482 AL022724.2 BRF2 RPL27 FAT3 LTA4H GBA1 ENSG00000250362 SMARCD1
ZNF566 ENSG00000242163 UNC119 TRDMT1 JPX CRAMP1 ENSG00000279453 AC233992.1 ALOX12B Z82244.2 ZNF568 TFEB MYO15B MFAP4 MED23 PHF21A SESTD1 WDR11 PDLIM2 RPS13 CDK5RAP1 ENSG00000231856 PDE4A ZNF627 LINC01775
ENSG00000254699 SAMD9 FBXO34 LRP3 SUPT3H WEE2-AS1 NDUFAF1 SVIL AC011465.1 MTR Y_RNA ENSG00000236648 STRN3 FRA10AC1 ENSG00000246250 MICU1 ENSG00000248101 AC009135.1 RNU5E-4P NME1 ALG10B EEF1A1P23 KIAA0232 VPS51 ENSG00000214999
ANO8 SHROOM3 CFAP298-TCP10L KLHDC9 UFSP2 LINC01089 PLCXD1 MT-TE RIC8A DEDD2 CD81 AC068831.6 RPLP0P2 ARHGAP40 CFAP69 DMAP1 IDE EMG1-1 ZBTB35 KDSR PRKCH LCP2 SLC6A6 EIF1AD ADAP2
MIPOL1 NFKBIA NBR2 NELL2 BAZ1B SMARCD2 VMP1 CD320 SLC4A1AP ZNF629 SRCIN1 ALKBH3 IL6R NOTCH1 CEP250 CARS1 COMMD4 MRPL40 STK32B CFAP45 DERL2 PSMA3 UPF1 RNVU1-21 ALOX12P2
PLK3 RMP24P1 HSDL1 PELI2 LSG1 DPY19L2P1 C12orf76 EMG1 GALK2 LOC101928924 HUWE1 GORASP2 ZNF511 ENSG00000276685 OGFOD1 AC006058.3 HES2 AC004241.4 DYNC2I2 SPEF2 B4GALT5 MYO18A LRRC40 GTF2H4 CHCHD5
NUP107 ENSG00000245904 MIR4674 NKAPP1 LOC105371083 MRPL54 AURKAIP1 EHMT1 ENSG00000260729 YIPF2 CCSER2 ENSG00000277602 THSD1 PPIP5K2 NME1-NME2 NDUFS7 AC005523.1 FBXL19 FZD6 LINC00339 SNRNP27 PLAT TOP3B ACYP2 PIGM
ENSG00000279394 GSTCD ZNF511-PRAP1 C8orf48 MRPS31P5 RFX5 PGM2L1 DUSP14 ZNF564 ENSG00000278113 KCND1 EFCAB7 CLASP1 ENSG00000230021 SMG5 ENSG00000259522 AC008738.1 SAMD3 HECTD2 AC074286.1 GEM ZNF461 COX6A1 ENSG00000250264 DNM2
FRMD4A UTP3 ENSG00000233487 WDR59 ENSG00000226964 RHEB FEM1A STK16 SLC23A2 MNAT1 MIR4736 CALM1 VPS33B MIS12 ZNF221 IRF5P1 POLR3B C1orf159 PROSER3 WDR62 MTCO3P12 GNAL TTI2 ENSG00000255104 FIZ1
BX284668.6 HERC3 ENSG00000280426 ICA1L PHB2 ENSG00000251131 SAR1B PDE1B GDF5 TMEM45A PLEKHG5 LOC105369147 DHX8 IPO13 LINC02643 UBOX5 SUPT5H RAB34 RGS20 AL590666.3 UQCC1 MCM3AP CACNA1I SSBP1 REXO4
BMP7 AC142472.1 CCBE1 FIRRE MRPL44 POC5 TOR1AIP1 RASL11A FIS1 ENSG00000196605 PSMD12P1 AL132801.1 SLC33A1 WDR36 DET1 WIPI2 COX16 SMG8 NXPH3 ZNF345 MAN1C1 MTMR9 PINLYP TAP2 WDR31
ASXL1 SF3A3 PLPP1 PRKG1-AS1 ALKBH6 TAPT1-AS1 SUPT7L SLC12A2-DT ENSG00000261067 OSGIN1 AL121757.2 LRP5 LAMB2 KCNH3 ENSG00000235910 ZNF609 EXOSC8 MTF2 ENSG00000257129 RPL23A DPY19L2P2 ZNF524 ENSG00000258691 PYURF MIR548AL
ECI1 AL360181.4 RAET1G FGD4 AC022509.4 CEP89 AHNAK ENSG00000259709 ENSG00000276784 AL662884.1 TRIM41 SPNS1 IRAG2 VTA1 RRAS TBC1D1 MAFK ZNF570 EDRF1-DT DNAAF1 AC004160.1 PIH1D1 HLCS PRDX3 SRRM2
ENSG00000227243 GCAT KCNK1 BMS1 TTC29 ZNF766 TIMM22 RTEL1-TNFRSF6B APC FBXO34-AS1 MIR1289-1 ENSG00000120341 KDM5A SYTL3 ZMYND19 OTULIN-DT VPS25 ENSG00000111780
